Organism: Candida albicans SC5314
Source: Gene Ontology annotations
Aspect: biological process
Evidence codes: IEA electronic annotation

Genes annotated directly (2):
- CKA1 (casein kinase 2 catalytic subunit): acts upstream of or within, IEA
- CDC28 (cyclin-dependent serine/threonine-protein kinase): acts upstream of or within, IEA

Further genes annotated to more specific terms (6):
CAALFM_C103470CA, CAS4, CBK1, CST20, MOB2, SOG2

GO term: regulation of establishment or maintenance of bipolar cell polarity
Any process that modulates the frequency, rate or extent of establishment or maintenance of bipolar cell polarity.
Identifier: GO:2000099
Parent terms: is a regulation of establishment or maintenance of cell polarity
Regulates: regulates establishment or maintenance of bipolar cell polarity
Child terms with annotated genes: regulation of establishment or maintenance of bipolar cell polarity regulating cell shape (7)
